GO term: positive regulation of transcription of nucleolar large rRNA by RNA polymerase I
Species: Drosophila melanogaster
Database: Gene Ontology annotations
Description: Any process that activates or increases the frequency, rate or extent of transcription of nuclear large rRNA mediated by RNA polymerase I.
Identifier: GO:1901838
Synonyms: activation of transcription of nuclear rRNA large Pol I transcript; positive regulation of transcription of nuclear large rRNA transcript from RNA polymerase I promoter; positive regulation of transcription of nuclear rRNA large Pol I transcript; up regulation of transcription of nuclear large rRNA transcript from RNA polymerase I promoter; up regulation of transcription of nuclear rRNA large Pol I transcript; up-regulation of transcription of nuclear large rRNA transcript from RNA polymerase I promoter
Parent terms: is a positive regulation of transcription by RNA polymerase I; is a regulation of transcription of nucleolar large rRNA by RNA polymerase I
Regulates: positively regulates nucleolar large rRNA transcription by RNA polymerase I
Aspect: biological process
Evidence codes: IBA biological aspect of ancestor; IDA direct assay; IMP mutant phenotype

Genes annotated directly (4):
- Mybbp1A (MYB binding protein 1a): involved in, IDA PMID:29065309
- nclb (no child left behind): involved in, IDA PMID:29065309; IBA
- rept (reptin): involved in, IMP PMID:27626673
- Rpt4 (Regulatory particle triple-A ATPase 4): involved in, IMP PMID:23077212
